Organism: Mus musculus
Source: MSigDB 2026.2.Mm, GO biological process

Members (18):
- Lrig2 (leucine-rich repeats and immunoglobulin-like domains 2)
- Trpv1 (transient receptor potential cation channel, subfamily V, member 1)
- Ptprs (protein tyrosine phosphatase receptor type S)
- Rtn4rl1 (reticulon 4 receptor-like 1)
- Kremen1 (kringle containing transmembrane protein 1)
- Pten (phosphatase and tensin homolog)
- Xylt1 (xylosyltransferase 1)
- Epha4 (Eph receptor A4)
- Cers2 (ceramide synthase 2)
- Rgma (repulsive guidance molecule family member A)
- D130043K22Rik (RIKEN cDNA D130043K22 gene)
- Inpp5f (inositol polyphosphate-5-phosphatase F)
- Rtn4r (reticulon 4 receptor)
- Rtca (RNA 3'-terminal phosphate cyclase)
- Rtn4 (reticulon 4)
- Fignl2 (fidgetin-like 2)
- Tnr (tenascin R)
- Neo1 (neogenin)

Gene list: GOBP_NEGATIVE_REGULATION_OF_AXON_REGENERATION
negative regulation of axon regeneration
Exact source: GO:0048681
